# SUMO conjugating enzyme activity

Organism: Macaca mulatta
Source: Gene Ontology annotations
Aspect: molecular function
Evidence codes: IBA biological aspect of ancestor

Isoenergetic transfer of SUMO from one protein to another via the reaction X-SUMO + Y = Y-SUMO + X, where both the X-SUMO and Y-SUMO linkages are thioester bonds between the C-terminal amino acid of SUMO and a sulfhydryl side group of a cysteine residue.

Genes annotated directly (1):
- UBE2I (ubiquitin conjugating enzyme E2 I): enables, IBA

Identifier: GO:0061656
Parent terms: is a SUMO transferase activity; is a ubiquitin-like protein conjugating enzyme activity
